PMC3921136-CIN-13-2014-021-s001.pdf-133-NEUROG3 NEUROG3
Homo sapiens, Enrichr library Rummagene transcription factors

Study: PMC3921136
Set type: gene sets mined from supplementary tables of open-access papers
Resource: https://rummagene.com/

Genes (69):
- BEX3 (brain expressed X-linked 3)
- NEXN (nexilin F-actin binding protein)
- NF1 (neurofibromin 1)
- NF2 (NF2, moesin-ezrin-radixin like (MERLIN) tumor suppressor)
- NFAM1 (NFAT activating protein with ITAM motif 1)
- NFASC (neurofascin)
- NFAT5 (nuclear factor of activated T cells 5)
- NFATC1 (nuclear factor of activated T cells 1)
- NFATC2 (nuclear factor of activated T cells 2)
- NFATC2IP (nuclear factor of activated T cells 2 interacting protein)
- NFATC3 (nuclear factor of activated T cells 3)
- NFATC4 (nuclear factor of activated T cells 4)
- NFE2 (nuclear factor, erythroid 2)
- NFE2L1 (NFE2 like bZIP transcription factor 1)
- NFE2L2 (NFE2 like bZIP transcription factor 2)
- NFE2L3 (NFE2 like bZIP transcription factor 3)
- NFIA (nuclear factor I A)
- NFIB (nuclear factor I B)
- NFIL3 (nuclear factor, interleukin 3 regulated)
- NFKB1 (nuclear factor kappa B subunit 1)
- NFKB2 (nuclear factor kappa B subunit 2)
- NFKBIA (NFKB inhibitor alpha)
- NFKBIB (NFKB inhibitor beta)
- NFKBID (NFKB inhibitor delta)
- NFKBIE (NFKB inhibitor epsilon)
- NFKBIL1 (NFKB inhibitor like 1)
- NFKBIZ (NFKB inhibitor zeta)
- NFRKB (nuclear factor related to kappaB binding protein)
- NFS1 (NFS1 cysteine desulfurase)
- NFU1 (NFU1 iron-sulfur cluster scaffold)
- NFX1 (nuclear transcription factor, X-box binding 1)
- NFXL1 (nuclear transcription factor, X-box binding like 1)
- NFYA (nuclear transcription factor Y subunit alpha)
- NFYB (nuclear transcription factor Y subunit beta)
- NFYC (nuclear transcription factor Y subunit gamma)
- NGB (neuroglobin)
- NGDN (neuroguidin)
- NGFR (nerve growth factor receptor)
- NGLY1 (N-glycanase 1)
- NGRN (neugrin, neurite outgrowth associated)
- NHEJ1 (non-homologous end joining factor 1)
- NHLH1 (nescient helix-loop-helix 1)
- NHLH2 (nescient helix-loop-helix 2)
- NHLRC2 (NHL repeat containing 2)
- NHLRC3 (NHL repeat containing 3)
- NHP2 (NHP2 ribonucleoprotein)
- NICN1 (nicolin 1, tubulin polyglutamylase complex subunit)
- NID1 (nidogen 1)
- NID2 (nidogen 2)
- NIF3L1 (NGG1 interacting factor 3 like 1)
- NIN (ninein)
- NINJ1 (ninjurin 1)
- NINJ2 (ninjurin 2)
- NIP7 (nucleolar pre-rRNA processing protein NIP7)
- NIPA1 (NIPA magnesium transporter 1)
- NIPA2 (NIPA magnesium transporter 2)
- NIPBL (NIPBL cohesin loading factor)
- NIPSNAP1 (nipsnap homolog 1)
- NIPSNAP3A (nipsnap homolog 3A)
- NIPSNAP3B (nipsnap homolog 3B)
- NISCH (nischarin)
- NIT1 (nitrilase 1)
- NIT2 (nitrilase family member 2)
- NKAIN1 (sodium/potassium transporting ATPase interacting 1)
- PSME3IP1 (proteasome activator subunit 3 interacting protein 1)
- SLC9B1 (solute carrier family 9 member B1)
- SLC9B2 (solute carrier family 9 member B2)
- SNU13 (small nuclear ribonucleoprotein 13)
- TONSL (tonsoku like, DNA repair protein)
